Set: PMC7188184-ciaa462 Suppl Supplymentary materials.docx-0-FOS FOS
Species: Homo sapiens
Database: Enrichr library Rummagene transcription factors
Study: PMC7188184
Set type: gene sets mined from supplementary tables of open-access papers
Resource: https://rummagene.com/

Genes (10):
FOXP3, GRB2, HSPA8, IL17F, IL2RA, JAK1, JUNB, LCK, LTBR, M6PR
